inhibin A complex (GO:0043512)
Mus musculus, miEAA, GO Annotations indirect mature

microRNAs (4):
mmu-miR-503-5p mmu-miR-190a-5p mmu-miR-1264-3p mmu-miR-30a-5p
